Organism: Homo sapiens
Source: Harmonizome dataset COMPARTMENTS Text-mining Protein Localization Evidence Scores
Set type: cellular component
Association: protein-cellular component associations from automated text-mining of biomedical literature
Measurement: association by text-mining

Genes (8):
- MAN1B1 (mannosidase alpha class 1B member 1)
- ATN1 (atrophin 1)
- CLEC3A (C-type lectin domain family 3 member A)
- CLEC2B (C-type lectin domain family 2 member B)
- CLEC10A (C-type lectin domain containing 10A)
- CALM3 (calmodulin 3)
- CALM2 (calmodulin 2)
- CALM1 (calmodulin 1)

Gene list: phragmosome
A flattened membranous vesicle containing cell wall components. (Gene Ontology, GO_0009525)
